GO term: negative regulation of double-strand break repair via break-induced replication
Species: Saccharomyces cerevisiae S288C
Database: Gene Ontology annotations
Description: Any process that stops, prevents or reduces the frequency, rate or extent of double-strand break repair via break-induced replication.
Identifier: GO:1901592
Synonyms: down regulation of double-strand break repair via break-induced replication; down-regulation of double-strand break repair via break-induced replication; downregulation of double-strand break repair via break-induced replication
Parent terms: is a regulation of double-strand break repair via break-induced replication; is a negative regulation of double-strand break repair via homologous recombination
Regulates: negatively regulates double-strand break repair via break-induced replication
Aspect: biological process
Evidence codes: IMP mutant phenotype

Genes annotated directly (1):
- MPH1 (3'-5' DNA helicase): involved in, IMP (part of telomere maintenance via telomere lengthening) PMID:42014705
